Organism: Homo sapiens
Source: Harmonizome dataset TargetScan Predicted Nonconserved microRNA Targets
Set type: microRNA
Association: target gene-microRNA associations predicted using nonconserved miRNA seed sequences
Measurement: association by computational motif search

Genes (578):
DOCK9 NME9 ZNF215 KLHL32 ALDH6A1 SLC5A5 FAM120C HOOK2 SPTLC3 CFAP92 PTGR3 DDHD1 NKAPL GTF2E1 PLSCR1 UQCRFS1 ZNF667 CASP6 AP3M1 PDCD11 IFT140 TEX38 RNPEP EFR3A CFAP184
ACTR2 NRG1 HEPH NKAIN3 SLX9 ST6GALNAC5 DNAAF5 NUCKS1 RPEL1 C22orf46P GALNT6 RPL31 ZNF18 ABCC5 SIT1 CDK20 SEC14L2 HAPSTR1 OAS2 C2CD4D JAKMIP3 MBD3 KRTDAP CCDC13 NR1I2
CDX2 SLC13A5 CARD14 EDDM3B TDRKH IL18BP PPP6R3 WDR25 AP3S2 STC1 TMEM82 ZNF563 PPP1R3D NFKBIL1 ADA2 COQ10A BABAM2 PDCD1 GNG3 ERN2 KIF4A APOL4 ATPAF1 ARSD IFT80
LRRC28 THRB OPN3 SP110 MRPS35 ARPIN-AP3S2 FCRL6 UNC93A IQGAP3 TSEN2 PDZD4 TDRD9 STMN1 ZNF623 ZNF558 CEP41 C1orf56 IQCH MTFP1 QPRT TRNP1 ABCG8 STPG1 CCL22 TMEM107
TSR2 PRELP HTR3D FOXA1 ISY1 RGR ABCA3 S100A3 SFT2D3 DCDC2B AUNIP SLC25A47 CAPRIN1 TFEC ASAP1 TTC17 COPZ2 PRPH GFAP KLHL18 PRY C10orf53 FLYWCH1 CLMN LACC1
SHQ1 IQCK LOC253044 LAMP2 KPNA1 C19orf38 ST6GALNAC6 PNMA3 TMPRSS4 TBC1D26 P2RX7 REEP2 STK11IP ZNF441 FREM1 UQCR11 HMGB2 GPR156 MMP28 TMEM201 NDRG2 TSSK1B RRP15 SLC22A15 HOXB13
ALG3 SLX4 PRY2 GGA3 MEAK7 KCNT1 CALHM5 MUC22 ACSS2 CDC20B COL18A1 RPGRIP1L VIPR1 CD5L ANKRD16 ZKSCAN5 PPM1F SIM1 EDA ALPL POLE ACSF3 ZNF444 TYSND1 AGFG2
RCC1L NUCB1 HEPHL1 RGS14 NLRC3 MOB3A TP73 FAM169BP CNGB1 MAGEC1 EFTUD2 BCAR1 SNHG28 CAV3 TNFAIP8 CERS3 COX20 ZNF347 TMEM156 DENND3 MFN2 C20orf203 SPRING1 MPHOSPH6 RPUSD1
SAPCD2 CD164L2 NUDT16L1 HIRA HELZ2 PTPN7 PGGHG RDH16 SEMA4G RGPD5 RGPD6 IL17A PRKAB1 IZUMO4 RUNDC3A CFAP45 VIPAS39 ASTN1 HTR3A TNK2 IAH1 MANEA TRIM35 ZGPAT FAM153B
LUC7L SLC4A3 HSD11B2 SLC25A48 OGG1 C4orf36 GFER RASD2 DISC1 FATE1 EIF2AK4 NHLRC4 CES4A CMTM7 OBSCN ZGLP1 AMN1 RWDD2B SLC28A3 GALR1 COL4A2 ZNF517 EMILIN3 ANKS4B ARHGEF39
ZFYVE28 GALNS COG6 MRPL35 TUSC1 EPHB4 FAHD1 MAP3K3 RASSF7 MVD FOXP3 ENDOV TMCC2 PDCD2 SNRNP25 SLC34A1 PDE10A IMPG2 NCAM1 SMYD5 SLC16A10 ALPK1 MAPK10 GRHL2 TMEM8B
SCUBE3 SMC6 RNF169 EFCAB14 SLC26A9 FCRL2 STRA6 AK3 ZSCAN32 PRKCB TOP3A SNAP23 LIMD1 MED13 MED15 KREMEN1 UBE2F XPNPEP3 KCNIP3 AKR7L LHCGR GINS3 HAPLN4 COX15 FRMD7
ISG20L2 GPR161 SHE CNNM3 MBD1 RELL2 SCML1 RGS17 CAST EVPLL IL1RAP ZNF33B TAF5L RGS12 ANKS1A MFNG NAA40 ABCD4 SLC38A7 LSMEM1 SORCS1 TMEM86A LMX1B ARMH3 HDAC8
TTC23 HEPACAM KRTAP5-9 MRPL49 SON PGBDF CHRNA4 CYB5D1 AK2 C11orf68 P4HA2 NDUFC2-KCTD14 OCLM HAUS2 KCNH8 SPACA9 GOLGA7B HTATIP2 ZNF605 RTBDN PHLDA3 SALL4 AMIGO1 ARID1A SEC61A1
MB ZG16 KRT81 PTDSS2 LANCL1 BICD2 NAT1 CLDN4 TRAPPC6A PLEKHG4 ZNF343 INCENP TEC SLC7A8 PLEKHG2 SYNPO NELFCD PEDS1 ATE1 TMEM9 REXO1L1P ENTPD8 LRRC8B ATXN7L1 UGT3A1
ITGAX RNF24 SEPTIN6 MAPT MAOA SERTM1 TKT H2BC18 ASB6 POLR1F PNKD SETD4 NBPF15 PARP11 LVRN LYNX1 RSPH3 ABHD11 LRRC4 SYNDIG1 MAP6D1 ABHD14B DGKQ IL33R GHITM
AQP2 CNPY4 IQSEC3 LMAN1 CPLX2 TADA2B PIGR MFSD12 ARHGEF40 FPR3 ZNF285 PLEKHG4B PDE6G CLDN10 STXBP5L IL18R1 CAMKV SSNA1 PIK3CD NTF4 FBXW8 PEX5 MYNN WFIKKN2 ZBED11
XKR7 CMTM3 ZNF841 NIPSNAP1 RASAL1 NBPF14 ZKSCAN3 ACSBG2 IGHMBP2 IFITM10 RAB3D PSME4 VAMP4 ZNF189 NFATC3 ELFN2 PTH2R SLC6A15 SLC47A1 TSPAN14 VIT LMNTD1 ACP3 HDDC2 BRCC3
SH3TC2 NAAA PSKH1 OR51E1 RANGRF CALCA KCTD14 MPDU1 DMTN RFX2 ZNF3 ZC3HAV1L THEM4 ADAMTSL4 PSD ATP8B4 ARSB PALM2AKAP2 TMEM108 TRIM11 ZKSCAN1 CCSER1 KMT2A GPIHBP1 BOD1
EXOSC6 AP5S1 GSTT2 COL4A4 PSMD7 RARRES1 GTPBP3 MYO7A IKZF1 GSTT2B NLRC5 CTNNBIP1 KRTAP5-6 MRO MINPP1 PPIE RNASEH2C MMP2 PPEF1 IP6K2 PRELID2 SLC6A20 HOXA9 MICU3 NBPF11
HAX1 IVL ZFP41 FCGR3A GPC1 GSPT1 TRIM5 TRPM2 SFXN2 NEU3 RIOK2 MVB12B ZNF479 VPS53 ZNF548 SOX9 MS4A2 ERBB2 DQX1 SPTBN1 AGXT2 LEPROT ZSWIM3 BBS4 CD1D
ECE2 NODAL CTAGE6 DCAF12L2 DNAJC18 ERMN TTC19 ZAP70 FMNL3 RAB25 APLNR ZNF768 FBN3 SHPK FBXW4 ICAM2 ZNF76 TUBB CDH12 CTPS1 SIX1 PRAMEF16 FCGR3B KDM1B MAGOHB
COBL ALOXE3 CYBB C15orf40 RHBDF2 SMUG1 AP1S3 ANKMY1 ST3GAL2 ZNF33A GLI2 IER2 TBC1D2B MORN4 KRT6C TGFB1I1 MEIOC ANP32A RAD1 TMEM50A NSD2 TRIM36 PCED1A CCNJL ZNF530
CCL16 AMOT NBPF3

Gene set: hsa-miR-544b
Link: http://www.targetscan.org/cgi-bin/targetscan/vert_70/targetscan.cgi?mirg=hsa-miR-544b
